Acrocallosal Syndrome
Homo sapiens, DisGeNET, curated associations

UMLS: C0796147
Class: Disease or Syndrome

Associated genes (4):
- KIF7 (kinesin family member 7): score 0.98; CTD, GENOMICS_ENGLAND, ORPHANET, UNIPROT; 6 papers
- GLI3 (GLI family zinc finger 3): score 0.35; ORPHANET; 2 papers
- FOXG1 (forkhead box G1): score 0.30; CTD; 1 papers
- SUFU (SUFU negative regulator of hedgehog signaling): score 0.30; ORPHANET; 1 papers
